Set: 16278387-Table1
Species: Homo sapiens
Database: Harmonizome dataset GeneSigDB Published Gene Signatures
Study: PMID:16278387
Link: http://genesigdb.org/genesigdb/signaturedetail.jsp?signatureId=16278387-Table1
Set type: PubMedID
Association: gene-PubMedID associations by PubMedID of publication reporting gene signature
Measurement: association by data aggregation

Genes (23):
ABCA1 BDNF CCL20 CXCL1 CXCL3 CXCL8 CYP1B1 DUSP10 DUSP4 EFEMP1 IFI16 IFITM2 IL6 KRR1 NID2 PDE4B PTGS2 PTX3 RUNX3 SLC16A3 STEAP1 TNFAIP3 ZNF544
